CBI_299, allen brain
Homo sapiens, Human Reference Atlas ASCT+B tables

Located in: gray matter of hindbrain
Organ: allen brain
References: Siletti, Kimberly et al. 2022. "Transcriptomic diversity of cell types across the adult human brain." bioRxiv. https://doi.org/10.1101/2022.10.12.511898; https://doi.org/10.1101/2022.10.12.511898

Gene markers (3):
FNDC1, IGF2BP2, SLC6A5
